ARNTL (basic helix-loop-helix ARNT like 1)
Homo sapiens, DoRothEA

Confidence scale: A (highest, curated) to E (lowest, predicted from motifs or co-expression)

Confidence A, positive mode of regulation (10):
- DBP (D-box binding PAR bZIP transcription factor)
- CRY2 (cryptochrome circadian regulator 2)
- BHLHE40 (basic helix-loop-helix family member e40)
- NR1D2 (nuclear receptor subfamily 1 group D member 2)
- AVP (arginine vasopressin)
- PER1 (period circadian regulator 1)
- NR1D1 (nuclear receptor subfamily 1 group D member 1)
- PER3 (period circadian regulator 3)
- PER2 (period circadian regulator 2)
- CRY1 (cryptochrome circadian regulator 1)
